R2AL(WBbt:0004042)
Caenorhabditis elegans, WormEnrichr library Anatomic Associations WormBase 2018

Set type: genes associated with an anatomical structure

Genes (28):
arl-13, arl-6, bbs-1, bbs-2, bbs-5, bbs-8, ceh-13, che-13, che-2, cho-1, dmd-3, eat-20, gly-2, ida-1, ins-2, ldb-1, lov-1, mab-20, mab-21, mab-23, mab-3, mec-6, osm-12, osm-5, pkd-2,
sop-3, unc-130, unc-17
